microRNA set: Abcd2
Species: Mus musculus
Database: miEAA, miRTarBase mature

microRNAs (4):
- mmu-miR-5125
- mmu-miR-3110-5p
- mmu-miR-1981-5p
- mmu-miR-1971
